DG(20:3(5Z,8Z,11Z)/20:4(5Z,8Z,11Z,14Z)/0:0)
Homo sapiens, Harmonizome dataset HMDB Metabolites of Enzymes

Link: http://www.hmdb.ca/metabolites/HMDB07460
Set type: metabolite
Association: protein-metabolite associations by manual literature curation
Measurement: association by literature curation

Genes (120):
- AGK (acylglycerol kinase)
- AKAP13 (A-kinase anchoring protein 13)
- ARAF (A-Raf proto-oncogene, serine/threonine kinase)
- ARHGAP29 (Rho GTPase activating protein 29)
- ARHGAP45 (Rho GTPase activating protein 45)
- ARHGEF2 (Rho/Rac guanine nucleotide exchange factor 2)
- ARHGEF28 (Rho guanine nucleotide exchange factor 28)
- AWAT1 (acyl-CoA wax alcohol acyltransferase 1)
- AWAT2 (acyl-CoA wax alcohol acyltransferase 2)
- BRAF (B-Raf proto-oncogene, serine/threonine kinase)
- CDC42BPA (CDC42 binding protein kinase alpha)
- CDC42BPB (CDC42 binding protein kinase beta)
- CDC42BPG (CDC42 binding protein kinase gamma)
- CDIPT (CDP-diacylglycerol--inositol 3-phosphatidyltransferase)
- CDS1 (CDP-diacylglycerol synthase 1)
- CDS2 (CDP-diacylglycerol synthase 2)
- CEL (carboxyl ester lipase)
- CHN1 (chimerin 1)
- CHN2 (chimerin 2)
- CHPT1 (choline phosphotransferase 1)
- CIT (citron rho-interacting serine/threonine kinase)
- DAGLA (diacylglycerol lipase alpha)
- DAGLB (diacylglycerol lipase beta)
- DEF8 (differentially expressed in FDCP 8 homolog)
- DGAT1 (diacylglycerol O-acyltransferase 1)
- DGAT2 (diacylglycerol O-acyltransferase 2)
- DGAT2L6 (diacylglycerol O-acyltransferase 2 like 6)
- DGKA (diacylglycerol kinase alpha)
- DGKB (diacylglycerol kinase beta)
- DGKD (diacylglycerol kinase delta)
- DGKE (diacylglycerol kinase epsilon)
- DGKG (diacylglycerol kinase gamma)
- DGKH (diacylglycerol kinase eta)
- DGKI (diacylglycerol kinase iota)
- DGKK (diacylglycerol kinase kappa)
- DGKQ (diacylglycerol kinase theta)
- DGKZ (diacylglycerol kinase zeta)
- GAL3ST1 (galactose-3-O-sulfotransferase 1)
- GMIP (GEM interacting protein)
- KSR1 (kinase suppressor of ras 1)
- KSR2 (kinase suppressor of ras 2)
- LIPC (lipase C, hepatic type)
- LIPE (lipase E, hormone sensitive type)
- LIPF (lipase F, gastric type)
- LIPG (lipase G, endothelial type)
- LPL (lipoprotein lipase)
- MOGAT1 (monoacylglycerol O-acyltransferase 1)
- MOGAT2 (monoacylglycerol O-acyltransferase 2)
- MOGAT3 (monoacylglycerol O-acyltransferase 3)
- MYO9A (myosin IXA)
- MYO9B (myosin IXB)
- PCYT1A (phosphate cytidylyltransferase 1A, choline)
- PDZD8 (PDZ domain containing 8)
- PGS1 (phosphatidylglycerophosphate synthase 1)
- PITPNM1 (phosphatidylinositol transfer protein membrane associated 1)
- PLCB1 (phospholipase C beta 1)
- PLCB2 (phospholipase C beta 2)
- PLCB3 (phospholipase C beta 3)
- PLCB4 (phospholipase C beta 4)
- PLCD1 (phospholipase C delta 1)
- PLCD3 (phospholipase C delta 3)
- PLCD4 (phospholipase C delta 4)
- PLCE1 (phospholipase C epsilon 1)
- PLCG1 (phospholipase C gamma 1)
- PLCG2 (phospholipase C gamma 2)
- PLCH1 (phospholipase C eta 1)
- PLCH2 (phospholipase C eta 2)
- PLCZ1 (phospholipase C zeta 1)
- PLEKHM1 (pleckstrin homology and RUN domain containing M1)
- PLEKHM1P1 (pleckstrin homology and RUN domain containing M1 pseudogene 1)
- PLEKHM3 (pleckstrin homology domain containing M3)
- PLPP1 (phospholipid phosphatase 1)
- PLPP2 (phospholipid phosphatase 2)
- PLPP3 (phospholipid phosphatase 3)
- PNLIP (pancreatic lipase)
- PNLIPRP1 (pancreatic lipase related protein 1)
- PNLIPRP2 (pancreatic lipase related protein 2 (gene/pseudogene))
- PNLIPRP3 (pancreatic lipase related protein 3)
- PNPLA2 (patatin like domain 2, triacylglycerol lipase)
- PNPLA3 (patatin like domain 3, 1-acylglycerol-3-phosphate O-acyltransferase)
- PNPLA4 (patatin like domain 4, phospholipase and triacylglycerol lipase)
- PRKCA (protein kinase C alpha)
- PRKCB (protein kinase C beta)
- PRKCD (protein kinase C delta)
- PRKCE (protein kinase C epsilon)
- PRKCG (protein kinase C gamma)
- PRKCH (protein kinase C eta)
- PRKCI (protein kinase C iota)
- PRKCQ (protein kinase C theta)
- PRKCZ (protein kinase C zeta)
- PRKD1 (protein kinase D1)
- PRKD2 (protein kinase D2)
- PRKD3 (protein kinase D3)
- RACGAP1 (Rac GTPase activating protein 1)
- RAF1 (Raf-1 proto-oncogene, serine/threonine kinase)
- RAPGEF2 (Rap guanine nucleotide exchange factor 2)
- RASGRP1 (RAS guanyl releasing protein 1)
- RASGRP2 (RAS guanyl releasing protein 2)
- RASGRP3 (RAS guanyl releasing protein 3)
- RASGRP4 (RAS guanyl releasing protein 4)
- RASSF1 (Ras association domain family member 1)
- RASSF5 (Ras association domain family member 5)
- ROCK1 (Rho associated coiled-coil containing protein kinase 1)
- ROCK2 (Rho associated coiled-coil containing protein kinase 2)
- SGMS1 (sphingomyelin synthase 1)
- SGMS2 (sphingomyelin synthase 2)
- SNTG1 (syntrophin gamma 1)
- STAC (SH3 and cysteine rich domain)
- STAC2 (SH3 and cysteine rich domain 2)
- STAC3 (SH3 and cysteine rich domain 3)
- TNS2 (tensin 2)
- TRPC3 (transient receptor potential cation channel subfamily C member 3)
- TRPC6 (transient receptor potential cation channel subfamily C member 6)
- TRPC7 (transient receptor potential cation channel subfamily C member 7)
- UNC13A (unc-13 homolog A)
- UNC13B (unc-13 homolog B)
- UNC13C (unc-13 homolog C)
- VAV1 (vav guanine nucleotide exchange factor 1)
- VAV2 (vav guanine nucleotide exchange factor 2)
- VAV3 (vav guanine nucleotide exchange factor 3)
